# granular component

Organism: Mus musculus
Source: miEAA, miRPathDB GO Cellular component mature

microRNAs (2):
- mmu-miR-206-3p
- mmu-miR-222-3p
